Organism: Drosophila melanogaster
Source: FlyEnrichr library GO Biological Process GeneRIF Predicted zscore
Set type: genes predicted for the term from their co-expression with genes already linked to it

Genes (20):
ADD1 asl CoRest Cul1 CycA dup elg1 FLASH Klp67A mbt Mcm10 mod(mdg4) nito polybromo Ptp61F Sfmbt SoYb Sse stwl SuUR

Gene list: protein localization to nucleus (GO:0034504)
